microRNA set: MAT1A
Species: Homo sapiens
Database: miEAA, miRTarBase mature

microRNAs (42):
- hsa-miR-920
- hsa-miR-6870-5p
- hsa-miR-4487
- hsa-miR-664a-3p
- hsa-miR-495-3p
- hsa-miR-7111-5p
- hsa-miR-4723-5p
- hsa-miR-6133
- hsa-miR-6130
- hsa-miR-149-3p
- hsa-miR-3613-3p
- hsa-miR-6129
- hsa-miR-4739
- hsa-miR-6127
- hsa-miR-4300
- hsa-miR-939-5p
- hsa-miR-6797-5p
- hsa-miR-4716-3p
- hsa-miR-1343-5p
- hsa-miR-4510
- hsa-miR-4768-5p
- hsa-miR-888-3p
- hsa-miR-6794-5p
- hsa-miR-6825-5p
- hsa-miR-6883-5p
- hsa-miR-6833-3p
- hsa-miR-1249-5p
- hsa-miR-3156-5p
- hsa-miR-485-3p
- hsa-miR-5698
- hsa-miR-4728-5p
- hsa-miR-6823-5p
- hsa-miR-6131
- hsa-miR-5591-5p
- hsa-miR-7161-3p
- hsa-miR-4756-5p
- hsa-miR-6801-5p
- hsa-miR-6726-5p
- hsa-miR-6785-5p
- hsa-miR-1321
- hsa-miR-6809-3p
- hsa-miR-335-5p
